GO term: sodium-dependent phosphate transport
Species: Xenopus tropicalis
Database: Gene Ontology annotations
Description: The directed movement of phosphate into, out of or within a cell, or between cells, by means of some agent such as a transporter or pore, by a mechanism dependent upon sodium ions.
Identifier: GO:0044341
Parent terms: is a phosphate ion transport
Aspect: biological process
Evidence codes: IBA biological aspect of ancestor; IEA electronic annotation; ISS sequence or structural similarity

Genes annotated directly (3):
- slc17a7 (solute carrier family 17 (vesicular glutamate transporter), member 7): acts upstream of or within, ISS
- slc34a2 (solute carrier family 34 member 2): acts upstream of or within, IEA | involved in, IBA
- slc34a3 (solute carrier family 34 (type II sodium/phosphate cotransporter), member 3): acts upstream of or within, IEA | involved in, IBA
